metalloendopeptidase activity
Danio rerio, Gene Ontology annotations

Catalysis of the hydrolysis of internal, alpha-peptide bonds in a polypeptide chain by a mechanism in which water acts as a nucleophile, one or two metal ions hold the water molecule in place, and charged amino acid side chains are ligands for the metal ions.

Identifier: GO:0004222
Parent terms: is a endopeptidase activity; is a metallopeptidase activity
Aspect: molecular function
Evidence codes: IBA biological aspect of ancestor; IDA direct assay; IEA electronic annotation; ISS sequence or structural similarity

Genes annotated directly (8):
- he1.2 (hatching enzyme 1, tandem dupliate 2): enables, IDA PMID:20727360; IEA; IBA
- oma1 (OMA1 zinc metallopeptidase): enables, IEA; ISS; IBA
- pappa2 (pappalysin 2): enables, IBA
- pappab (pregnancy-associated plasma protein A, pappalysin 1b): enables, IBA
- pitrm1 (pitrilysin metallopeptidase 1): enables, ISS; IBA
- sprtn (SprT-like N-terminal domain): enables, IEA; ISS; IBA
- trabd2a (TraB domain containing 2A): enables, ISS; IBA
- trabd2b (TraB domain containing 2B): enables, ISS; IBA

Genes annotated directly: enables, IEA (32):
adam10b, adam11, adam12a, adam12b, adam17b, adam23a, adamts12, adamts15b, adamts16, adamts17, adamts2a, adamts2b, adamts3, adamts9, atp23, c6ast3, cirop, ece1, ece2b, ecel1, he1.1, kel, lmln, mipepa, mmp15a,
mmp16a, mmp19, mmp28, rce1b, thop1, yme1l1a, yme1l1b

Genes annotated directly: enables, IEA; IBA (51):
- adam10a (ADAM metallopeptidase domain 10a)
- adam15 (ADAM metallopeptidase domain 15)
- adam17a (ADAM metallopeptidase domain 17a)
- adam19a (ADAM metallopeptidase domain 19a)
- adam19b (ADAM metallopeptidase domain 19b)
- adam22 (ADAM metallopeptidase domain 22)
- adam23b (ADAM metallopeptidase domain 23b)
- adam8b (ADAM metallopeptidase domain 8b)
- adamts1 (ADAM metallopeptidase with thrombospondin type 1 motif, 1)
- adamts10 (ADAM metallopeptidase with thrombospondin type 1 motif, 10)
- adamts13 (ADAM metallopeptidase with thrombospondin type 1 motif, 13)
- adamts14 (ADAM metallopeptidase with thrombospondin type 1 motif, 14)
- adamts15a (ADAM metallopeptidase with thrombospondin type 1 motif, 15a)
- adamts18 (ADAM metallopeptidase with thrombospondin type 1 motif, 18)
- adamts6 (ADAM metallopeptidase with thrombospondin type 1 motif, 6)
- adamts7 (ADAM metallopeptidase with thrombospondin type 1 motif 7)
- adamts8a (ADAM metallopeptidase with thrombospondin type 1 motif, 8a)
- afg3l1 (AFG3-like AAA ATPase 1)
- bmp1b (bone morphogenetic protein 1b)
- hce2l1 (high choriolytic enzyme 2-like 1)
- hce2l2 (high choriolytic enzyme 2-like 2)
- ide (insulin degrading enzyme)
- mep1ba (meprin A subunit beta a)
- mep1bb (meprin A subunit beta b)
- mipepb (mitochondrial intermediate peptidase b)
- mmel1 (membrane metalloendopeptidase like 1)
- mmp11a (matrix metallopeptidase 11a)
- mmp11b (matrix metallopeptidase 11b)
- mmp13a.1 (matrix metallopeptidase 13a, tandem duplicate 1)
- mmp13a.2 (matrix metallopeptidase 13a, tandem duplicate 2)
- mmp13b (matrix metallopeptidase 13b)
- mmp15b (matrix metallopeptidase 15b)
- mmp16b (matrix metallopeptidase 16b (membrane-inserted))
- mmp17a (matrix metallopeptidase 17a)
- mmp17b (matrix metallopeptidase 17b)
- mmp20a (matrix metallopeptidase 20a (enamelysin))
- mmp20b (matrix metallopeptidase 20b (enamelysin))
- mmp21 (matrix metallopeptidase 21)
- mmp23ba (matrix metallopeptidase 23ba)
- mmp24 (matrix metallopeptidase 24)
- mmp25a (matrix metallopeptidase 25a)
- mmp25b (matrix metallopeptidase 25b)
- nln (neurolysin (metallopeptidase M3 family))
- npsn (nephrosin)
- nrd1a (nardilysin a (N-arginine dibasic convertase))
- nrd1b (nardilysin b (N-arginine dibasic convertase))
- phex (phosphate regulating endopeptidase homolog, X-linked)
- rce1a (Ras converting CAAX endopeptidase 1a)
- si:ch1073-396h14.1 (si:ch1073-396h14.1)
- spg7 (SPG7 matrix AAA peptidase subunit, paraplegin)
- tll1 (tolloid-like 1)
